DACH2 (dachshund family transcription factor 2)
Homo sapiens, ChEA3 tissue library, other lower GI

Content: genes co-expressed with the factor in samples of this tissue

Co-expressed genes (300):
TTLL7, OR7E62P, RASSF9, VSNL1, RP11-72I18.1, RP5-966M1.4, RPL7P61, CTD-2571E19.3, LACRT, ANP32BP3, CH17-39B16.5, RP11-216M21.8, RP11-648O15.1, SUMO2P20, RPL31P2, RP11-322E11.1, CTD-2535L24.2, RCN1P1, OSTCP6, TMEM114, NDUFAF4P1, RPL36AP53, RNF170, UNC93B3, ZNF766,
ELAVL2, EBPL, TERF2, RPL31P20, NHLH2, CTB-47B8.1, OTOG, HOXA5, KCNK16, ABCA13, ANXA2P3, HSPE1P8, RP3-403A15.5, CHMP4BP1, DDX50P1, AL354828.1, BEND4, ECD, TMEM207, ZNF652P1, RPL7L1P9, CNTN6, PIF1, CCDC27, CNBD2,
RFX6, RALYL, VPS50, SHISA2, KARS1P2, OLFM3, MTSS1, FLRT3, DSCAM, ZNF157, ZNF548, GEMIN8P3, QTMAN, SLC25A17, SAMD11P1, MTRNR2L11, CADM2, TENM1, IGF2BP3, GPC6, ST8SIA3, CAMK4, ZNF354B, SEMA3D, ZIK1,
PPFIA1, NCAPD2P1, NLRP14, NELL1, RP11-220D10.1, GAB1, HHIP, OGN, RPL21P50, CA14, RYR2, SHISA3, ATP5F1AP2, RP11-21G15.1, RP11-466H18.1, STOX2, RIMKLA, LIFR, ADD3, GTF2H2, NOL4, BMP5, KLHL13, RPL35AP31, HECW2,
PRND, TRIM59, RP5-1092L12.2, AFP, DLG2, RND1, NIPAL1, GHR, ZNF69, SLITRK4, ZKSCAN5, SULT1E1, PDE1C, CNTNAP2, TRIM24, LSM11, CGAS, PIEZO2, LRP2, ZNF506, NEIL3, RP11-501C14.7, NIP7P3, ZNF772, RRAGD,
RP11-229P13.2, CLDN6, SPOCK3, RPL7AP15, ZSCAN12, RP11-420K14.1, SAMD5, EML4, TFEC, NUP43, UEVLD, ADGRB3, AKAP6, IGSF1, UBQLN4P1, ZNF616, RBMS3, RP11-509P12.1, ABCB7, SLC38A11, SCO1, ZNF189, NRXN1, RPL31P7, SH3GL3,
RPL21P109, N4BP2, RP11-478B9.2, WDR74, KIAA0408, ZNF283, THRB, ZNF708, HTR7, BP-21201H5.1, HYLS1, ZNF284, RBL1, NOBOX, IGF2BP1, RP11-573D15.1, PGAP1, CACNA1E, GUCY1A1, DCX, RP11-97F8.1, MYO3A, ADGRL3, ZEB2, CTNNA3,
SLITRK6, PHIP, NADK2, AMER2, WASF1P1, FSTL5, PKIA, ATP5F1AP3, EDIL3, ATF7IP2, E2F8, MED12L, SLITRK1, MAB21L3, RPL23AP24, KLHL15, WDR31, SLC25A27, ONECUT2, SCN7A, RP11-44N17.2, NRK, ADGRV1, NXPH2, CCDC198,
SKP2, CCND2, SETD6P1, AC004129.9, NELL2, RELN, KCNT2, SKA2, RP11-379I19.2, CNTNAP4, ATP8A1, SULT1C2, ROBO2, ZNF619, GPR82, SLC5A7, NPM1P39, NSUN7, GABRB2, RP11-526I8.2, ECT2, RP11-265G8.3, SMIM43, NLGN4Y, MEST,
WDR12, MTFMT, TAS2R19, ZNF677, KCNH7, STAB2, SLC35F1, CDK6, RAG1, KLF14, DENND5B, ZNF397, PLAG1, WDR76, PHACTR2, CDH12, SSX2IP, RPL17P26, PCDH9, CXXC4, SCAI, PRSS35, PM20D2, KLHL4, ASPM,
GAS2L3, PGAM1P9, RAB3C, KITLG, C17orf75, RP1-228P16.7, SANBR, CILK1, ZFP30, ANKDD1B, AKAP5, GAS2, TAS2R31, MAB21L1, ZNF711, ACVR1C, FMO6P, STIL, ANKRD50, FBXL2, KCTD9P6, HAUS1P3, PANK1, ZNF14, TMED10P2,
ADH7, HFM1, RP1-232L24.5, HTR5A, CCDC18, RP11-407N17.3, TBL1XR1, NEUROD6, ELAVL4, NPSR1, CEP97, CHRM3, AC005229.7, CD226, EEIG2, SPTA1, ACVR2B, VPS35, DACH1, GJC1, ASCL1, CREG2, MACC1, MTRNR2L6, SMN2
